Gene set: URINARY SODIUM EXCRETION
Species: Homo sapiens
Database: Enrichr library GWAS Catalog 2025
Set type: genes mapped to variants associated with a trait
Resource: https://www.ebi.ac.uk/gwas

Genes (30):
ABHD12B, ADH1B, AHR, BDNF, BRINP1, CABCOCO1, CHST10, CYP1A1, CYP2A6, DCDC1, DCTPP1, FGF21, FTO, GCKR, HTR4, KCTD13, LRRN2, MLIP, MLLT10, MLXIPL, NEGR1, NRXN3, PKHD1, PLCL1, PRKD1,
RARB, SCN2A, SIX6, STK24, XPO1
